# DNA-directed RNA polymerase activity

Organism: Arabidopsis thaliana
Source: Gene Ontology annotations
Aspect: molecular function
Evidence codes: IBA biological aspect of ancestor; IDA direct assay; IEA electronic annotation; IMP mutant phenotype; ISS sequence or structural similarity; TAS traceable author statement

Catalysis of the reaction: nucleoside triphosphate + RNA(n) = diphosphate + RNA(n+1). Utilizes a DNA template, i.e. the catalysis of DNA-template-directed extension of the 3'-end of an RNA strand by one nucleotide at a time. Can initiate a chain 'de novo'.

Genes annotated directly (12):
- SIGC (RNApolymerase sigma-subunit C): enables, IMP PMID:17175536; IBA; ISS PMID:9280303
- NRPB2 (DNA-directed RNA polymerase family protein): contributes to, IBA | enables, IEA; ISS PMID:10908634
- rpoB (RNA polymerase beta subunit): contributes to, IBA | enables, TAS PMID:9161043; IEA
- rpoA (RNA polymerase alpha subunit): enables, IEA
- RPC14 (RNApolymerase 14 kDa subunit): contributes to, IBA
- AT1G30680 (toprim domain-containing protein): enables, IDA PMID:23452619
- NRPB11 (DNA-directed RNA polymerase, RBP11-like protein): contributes to, IBA | enables, IEA; ISS PMID:8617787
- NRPD1B (nuclear RNA polymerase D1B): contributes to, IBA | enables, IEA; ISS PMID:15924141
- RPAC43 (RNA polymerase I subunit 43): enables, IEA
- NRPB4 (RNA polymerase II, Rpb4, core protein): enables, IDA PMID:9488692
- NRPB1 (RNA polymerase II large subunit): contributes to, IBA | enables, IEA; ISS PMID:2103447
- NRPD2A (nuclear RNA polymerase D2A): contributes to, IBA | enables, IEA; ISS PMID:15766525

Genes annotated directly: contributes to, IBA | enables, IEA (30):
NRPB6A, NRPB3, NRPA1, NRPB9A, NRPB10, AT4G07950, AT3G16680, NRPD2B, RPB5D, NRPB5, AT1G53690, NRPB9B, RPB5C, NRPB6B, NRPC2, rpoC1, NRPE5, NRPB12, NRPD1A, RPB5E, NRPA2, AT3G25940, NRPE3B, NRPC1, ATRPAC42,
AT1G01210, NRPB8A, rpoC2, AT1G61700, NRPB8B

Genes annotated directly: enables, IBA (6):
- SIG2 (RNApolymerase sigma subunit 2)
- SIGE (sigma factor E)
- SIGA (sigma factor A)
- SIGF (RNApolymerase sigma-subunit F)
- SIG4 (sigma factor 4)
- AT3G02420 (dihydroflavonol 4-reductase/flavanone protein)

Genes annotated directly: enables, IEA; IBA (4):
- AT5G15700 (DNA/RNA polymerases superfamily protein)
- MGP3 (male gametophyte defective 3)
- POLA3 (DNA primase POLA3)
- SCA3 (DNA/RNA polymerases superfamily protein)

Identifier: GO:0003899
Parent terms: is a 5'-3' RNA polymerase activity
